Organism: Homo sapiens
Source: miEAA, GO Annotations mature

microRNAs (2):
- hsa-let-7b-5p
- hsa-miR-199a-5p

microRNA set: negative regulation of autophagy (GO:0010507)
